FAD transport
Saccharomyces cerevisiae S288C, Gene Ontology annotations

The directed movement of flavin-adenine dinucleotide (FAD) into, out of or within a cell, or between cells, by means of some agent such as a transporter or pore. FAD forms the coenzyme of the prosthetic group of various flavoprotein oxidoreductase enzymes, in which it functions as an electron acceptor by being reversibly converted to its reduced form.

Identifier: GO:0015883
Synonyms: flavin adenine dinucleotide transport; flavin-adenine dinucleotide transport
Parent terms: is a nucleotide transport
Child terms with annotated genes: FAD transmembrane transport (5)
Aspect: biological process
Evidence codes: IBA biological aspect of ancestor; IMP mutant phenotype; ISS sequence or structural similarity

Genes annotated directly (5):
- FLC1 (flavin adenine dinucleotide transporter): involved in, IMP PMID:16717099; IBA
- YOR365C (putative flavin adenine dinucleotide transporter): involved in, IBA
- FLC2 (flavin adenine dinucleotide transporter FLC2): involved in, IMP PMID:16717099; IBA
- FLC3 (putative flavin adenine dinucleotide transporter): involved in, IBA; ISS PMID:16717099
- FLX1 (flavin adenine dinucleotide transporter FLX1): involved in, IMP PMID:14555654
